GO0001890 placenta development
Mus musculus, miEAA, miRWalk GO mature

microRNAs (13):
mmu-let-7b-5p, mmu-miR-17-5p, mmu-miR-1a-3p, mmu-miR-27a-3p, mmu-miR-297a-5p, mmu-miR-31-5p, mmu-miR-362-5p, mmu-miR-425-5p, mmu-miR-449a-5p, mmu-miR-466h-5p, mmu-miR-541-5p, mmu-miR-7b-5p, mmu-miR-9-5p
